Pathway: prostacyclin biosynthetic pathway
Species: Homo sapiens
Database: Rat Genome Database Pathway Ontology annotations
Description: Those metabolic reactions involved in the biosynthesis of prostacyclin, also known as prostaglandin I2. Prostacyclin and thromboxane play essential roles in cardiovascular system homeostasis.
Identifier: PW:0001534
Parent terms: is a prostacyclin metabolic pathway; is a prostanoid biosynthetic pathway
Evidence codes: ISO sequence orthology; TAS traceable author statement

Genes annotated directly (1):
- PTGIS (prostaglandin I2 synthase): TAS PMID:22679221; ISO PMID:10073980; ISO PMID:10536678
